# Pancreatic Goblet cell - Pancreas

Organism: Homo sapiens
Source: Enrichr library HuBMAP ASCTplusB augmented 2022
Set type: marker genes of a cell type
Resource: https://hubmapconsortium.github.io/ccf-asct-reporter/

Genes (101):
ABCA12, ABCB11, ADGRF4, AKR1B10, ALDH3A1, ALDH3B2, ALS2CL, ANKRD22, ANO1, ANXA3, ANXA8, ANXA8L1, ARHGAP40, ARL14, ATP2C2, B3GNT3, C6orf132, CBLC, CDH3, CEACAM5, CEACAM6, CRYBG2, CYP24A1, DAPP1, DHRS9,
DOK7, DTX4, EGLN3, F3, FA2H, FGFBP1, FUT3, FXYD3, GALNT5, GJB3, GJB4, GRHL2, HNRNPA1P33, HR, IL1A, IL1RN, INAVA, ITGB6, KLF5, KLK10, KLK11, KRT17, KRT4, KRT6A, KRT6B,
KRT87P, LAD1, LAMA3, LAMB3, LAMC2, LY6D, MDFI, MMP13, MPZL2, MUC16, MUC2, MUC4, MUC5AC, NECTIN4, OVOL1, PADI1, PHACTR3, PROM2, PRSS22, PSCA, PTPRR, RAET1L, RASAL1, RNASE7, S100A14,
SCEL, SDCBP2, SDR16C5, SERINC2, SERPINB5, SH2D3A, SLC52A3, SLC6A14, SLPI, SPINK5, SPRR1B, SPRR3, SRMS, ST6GALNAC1, STYK1, SYT8, TGFA, TMEM92, TMPRSS4, TNS4, TRIM29, UGT1A6, UNC13D, VGLL1, XDH,
XKRX
